propionate CoA-transferase activity
Macaca mulatta, Gene Ontology annotations

Catalysis of the reaction: acetyl-CoA + propanoate = acetate + propanoyl-CoA.

Identifier: GO:0018729
Parent terms: is a CoA-transferase activity
Aspect: molecular function
Evidence codes: IEA electronic annotation

Genes annotated directly (1):
- ACSM3 (acyl-CoA synthetase medium chain family member 3): enables, IEA
